GO term: olfactory nerve development
Species: Mus musculus
Database: Gene Ontology annotations
Description: The process whose specific outcome is the progression of the olfactory nerve over time, from its formation to the mature structure. The olfactory nerve is a collection of sensory nerve rootlets that extend down from the olfactory bulb to the olfactory mucosa of the upper parts of the nasal cavity. This nerve conducts odor information to the brainstem.
Identifier: GO:0021553
Synonyms: cranial nerve 1 development; cranial nerve I development
Parent terms: is a cranial nerve development
Child terms with annotated genes: olfactory nerve morphogenesis (3); olfactory nerve maturation (2)
Aspect: biological process
Evidence codes: IEA electronic annotation; IMP mutant phenotype

Genes annotated directly (3):
- Chd7 (chromodomain helicase DNA binding protein 7): acts upstream of or within, IMP PMID:19279158
- Ntrk1 (neurotrophic tyrosine kinase, receptor, type 1): involved in, IEA
- Sall1 (spalt like transcription factor 1): acts upstream of or within, IMP (results in development of olfactory nerve) PMID:18024993 | involved in, IMP PMID:18024993

Further genes annotated to more specific terms (5):
Cngb1, Plxna1, Dmd, Slc24a4, Plxna3
